GO0070679 inositol 1 4 5 trisphosphate binding
Mus musculus, miEAA, miRWalk GO mature

microRNAs (7):
mmu-miR-124-3p, mmu-miR-19b-3p, mmu-miR-26a-5p, mmu-miR-301b-3p, mmu-miR-34b-5p, mmu-miR-451a, mmu-miR-758-3p
